# gastric tubular adenocarcinoma

Organism: Xenopus tropicalis
Source: Alliance of Genome Resources disease annotations
Evidence codes: IEA electronic annotation

Associated genes (2):
- gli1 (GLI family zinc finger 1): marker via orthology, IEA based on GLI1 (Hsa)
- smo (smoothened, frizzled class receptor): marker via orthology, IEA based on SMO (Hsa)

Identifier: DOID:6595
Synonyms: tubular adenocarcinoma of stomach
Parent terms: is a gastric adenocarcinoma; is a tubular adenocarcinoma
